Transcription factor: ZNF669 (zinc finger protein 669)
Species: Homo sapiens
Database: ChEA3 tissue library, all tissues
Content: genes co-expressed with the factor in samples of this tissue

Co-expressed genes (300):
MYL6BP1 GRM1 RBM17P4 CTC-498M16.3 CTD-2561J22.3 CD200R1L ZNF70 OPHN1 ABCA9 MEIOSIN GNRHR2 IZUMO2 RP11-731J8.1 KCTD19 AL137860.1 METTL2B CTD-2207O23.12 TMEM266 RP11-169L17.3 LHX1 ZNF738 TCF23 AP4S1 RP11-153I24.5 RP11-1348G14.1
LRRC49 RP11-1099M24.7 COPS7A CTC-543D15.1 GSTT4 YBX1P6 MSANTD1 PES1P1 ZNF850 HCAR1 FAM90A12 TSPAN10 ZNF788P FAAP24 CDKAL1 CEP76 C2orf92 CCDC92B GABPB2 LYRM4 RP11-680G24.4 ARHGAP19-SLIT1 ZNF566 RP11-956J14.2 TERB1
ZNF793 RP5-1000K24.2 INSC CTD-2547L16.3 KRI1 ZIK1P1 ABHD1 RP11-286N22.8 SLC35A3 SLC35E3 ARHGAP28 AP006285.1 AP006285.2 ZBTB8B ZNF347 DAPK2 BNIP3P28 ADGRD2 RP1-283E3.4 ZNF506 DRAXIN KRT18P36 ZNF716 ZBTB8A C9orf85
RPL7P41 ZNF321P ING4 CTC-281F24.3 FAM227A AC073072.7 METTL21A OLA1P2 RP11-307A17.2 CCDC38 TMIGD2 ATXN2 EIF1B AC005251.3 TBX6 ZNF556 ZNF713 RPP14 ZDHHC24 TMEM213 AC016712.1 TSLIG3C CSTL1 ZBTB25 ZNF382
CATSPERG F2RL3 ELOCP33 PDE6A ORC4 GLIS1 XKR5 TRIM73 HNRNPDP1 C1orf167 LINC02210 RP13-130D24.1 PTGES3L PCDHA4 E2F3P2 CMB9-22P13.1 LRRC37A9P DLEU1 USHBP1 CTC-539A10.7 C16orf95 IL12RB1 DFFA OLA1P3 RPL37AP1
HAP1 CFAP97D1 KCNG4 MTFMT RP11-229P13.2 AIPL1 RILPL1 UBXN2A ZNF208 ZNF674 GTF2H2B ORC6 LRMDA TTC16 CA5A NOTO RP11-613M10.8 OPRD1 ABHD18 RP11-566K19.12 LDHAL6CP RPL17P50 PLCZ1 NME6 CFAP92
CTD-2651B20.4 LY6G5B ZNF626 TMEM192 TMEM105 PAAF1 ZNF714 NUTM2G C2orf81 RP11-288G3.3 DNAJC24 SH2D3A WASHC2EP ZNF426 AC019181.3 RP11-252A24.2 ZNF583 GJC1 RNFT2 C17orf75 SOX4 AC111200.2 BNIP3P37 IARS2P1 ZNF431
NIT2 METTL16 P2RX5-TAX1BP3 ZNF19 TSEN2 ZNF470 WDR17 TGS1 YWHAQP5 ZNF599 CHST12 METTL2A ARHGAP22 POU5F2 ZNF619 ODF2L CCT6B CYB5R5 C5AR2 NEFMP1 RGPD5 LHFPL5 RASGRP3 AC012454.4 MRPL42
ANKRD45 RP11-648O15.1 RP11-339B9.1 MTND4P30 GIPR ATP1A4 DYNAP MAP3K13 TSSC2 LRRC74B NDUFA3 ZNF26 ADAMTS7P3 ZNF101 AL354828.2 ZNF605 FAM9B RP11-484L7.2 ZNF483 ZNF529 ZNF843 HINFP PCDHB12 AC156455.2 PCDHA9
CTD-3105H18.18 STRC RP11-638I8.1 CH17-60O17.11 IGHVII-44-2D AP003068.18 CPT1C RP11-236P24.1 SANBR CCNI IFT22 RPL29P11 SLC25A21 CRX DOCK8-AS1 ZNF273 PKD1L2 OR1AB1P ZNF665 CATSPERB RP11-646I6.3 LRIG2 ZNF430 TCEANC2 ATAD2B
ZNF286B ZNF497 SNAPC1 C3orf62 PXYLP1 CEP19 PEX14 AC074019.2 CCDC90B LYPD5 SPATS2 ZNF442 RP5-859M6.1 SHE IFT81 PRLHR MRPS33 NEK5 BBIP1 TLCD2 RPL24P8 AC004953.1 RP11-583F2.1 HDIP1 ZNF785
GLIPR1L2 OR7D2 LRRC57 IPO5P1 NIPAL3 FAM221A TPTE2P1 DISP2 MORN3 GTPBP8 EIF4E FCRL6 AK9 NOL9 TOR1AIP2 LA16C-431H6.6 RPL21P135 TUBA1A KB-1980E6.2 KLF2P4 WNT9B KRTAP9-6 FBXO48 BCAS4 RASSF9
